Organism: Homo sapiens
Source: ChEA3 tissue library, all tissues
Content: genes co-expressed with the factor in samples of this tissue

Co-expressed genes (300):
CHD4, GTF2IP4, ILF3, HUWE1, CAPRIN1, TRRAP, HNRNPU, HNRNPK, ZNF664, PRRC2B, PLCG1, LMNB1, EIF4H, CSDE1, ARHGAP35, DDX17, PRPF8, GTF3C1, SNRNP200, UBA1, BLTP2, GANAB, DDB1, PTPRS, CNOT1,
CCAR2, NONO, PRRC2A, KDM5C, DYNC1H1, SREBF2, CDC42BPB, EEF2, HNRNPUL1, MLEC, KDM3B, ACIN1, PANK3, PRKDC, NUMA1, HNRNPL, NSD1, NUP205, DHX9, SMARCD1, IPO7, AP2B1, FAM168B, SRRM2, EIF4B,
EIF4G1, IGSF3, HDLBP, GCN1, KHSRP, HNRNPA3, NOP9, HTT, DIDO1, RAD23B, POM121, PTPN11, CLTC, UBTF, CKAP5, EIF4G2, FUS, XPO1, LRPPRC, SRSF1, ANKRD52, SFPQ, NSD2, EIF3B, UBQLN1,
SF3B3, SPTAN1, PTBP1, EIF3C, CANX, WDR6, LMNB2, MCM3AP, DDR1, ZC3H7B, RCC2, SMG5, CTNND1, TAOK2, MTA1, PIP5K1A, TAF15, TCF3, MTCL2, ZBTB12, TRIM28, EXOC7, FBXL19, INCENP, SAFB,
DDX42, RBM12, VCP, HDGF, ABL1, USP5, UBFD1, INPPL1, AKT1, SEC16A, DBN1, SUPT6H, UBR4, CHD3, FUBP3, SYNGAP1, U2AF2, CPSF7, INTS1, FADS2, VAV2, TCF20, MBTPS1, PFKL, DVL3,
NOMO1, MAZ, SEPTIN2, BAZ1B, IPO5, EPHB4, SMARCC1, FAM168A, AFF4, NEURL4, MPRIP, GPR107, XPOT, TNPO2, TOMM20, LARP1, HIRA, CTNNA1, TNPO1, AFDN, KDM4A, TOP2B, ATXN2L, EP400, CELSR2,
CAD, FKBP4, PBX2, SSRP1, UBR5, HCFC1, BAG6, UPF1, POLR2A, YLPM1, SMARCC2, KDM1A, RALGAPB, SRCAP, UBAP2L, CTNNB1, DAG1, G3BP2, MTOR, ACACA, GSE1, INTS3, HNRNPA1, UGGT1, GNB1,
YWHAG, UBP1, PTMS, PTPA, APP, YBX1, ZFYVE9, ZMYM3, WNK1, SND1, SCRN1, SMARCA4, KPNB1, RAI1, LLGL1, TRIO, NFE2L1, DDX39B, CARM1, NCAPD2, PPP5C, PSMD3, TRIP12, SEC61A1, EHMT2,
HECTD1, ATN1, PARP1, USP19, NUCKS1, HNRNPUL2-BSCL2, PRPF19, UBQLN4, DCAF8, CDK16, GLYR1, PODXL2, NUP153, CMTR1, NACC1, SERBP1, POM121C, FBXW11, TUBB, CBX2, LDB1, HNRNPUL2, PTK7, PKD1P1, EEF1G,
SPTBN1, WDR5, SUN1, NEO1, ATRN, ANAPC1, RCOR2, PURB, DCTN1, WASH5P, SUGP2, MTA2, B4GALNT4, SCRIB, PLEKHA8, CPSF1, MYH10, ALDH18A1, HP1BP3, UBE3C, KIF5B, ATP2A2, WDR82, MED13, MEGF8,
REPIN1, IARS2, AKAP8L, DGCR2, PRR12, MAP4, ZKSCAN8, ICE1, POLE, ROBO1, SBF1, MCM4, TBC1D16, LSS, SLC4A2, ACLY, TM9SF3, CLASP1, HNRNPA2B1, MIB1, XPO7, CACNA1H, ATP1A1, NDST1, TOPBP1,
AARS1, KIFC1, NR2C2, TRPC4AP, ADGRL2, HERC2, GBF1, DYNLL2, RNF169, VARS1, TEAD2, EIF3A, ARPP19, CHD6, SMARCA5, CERS2, HECTD4, ATXN7L3, APH1A, SRRT, CELSR3, PAFAH1B1, MDN1, USP32, GALNT2

Transcription factor: GTF2I (general transcription factor IIi)
